Organism: Danio rerio
Source: FishEnrichr library GO Biological Process GeneRIF Predicted zscore
Set type: genes predicted for the term from their co-expression with genes already linked to it

Genes (63):
sae1, msna, six3b, tfap2a, opn4.1, rhol, ndrg1b, akt2, jam3b, vsx1, gatd3l, ptbp1a, pard6gb, cers2b, smarca4a, fzd2, mespaa, crb1, alcamb, gpr183a, sulf1, znf385c, cd2ap, prnpa, rad21a,
dld, pde6c, srgap2, mpeg1.1, hs3st3l, wls, ybx1, rgs2, raf1a, elovl4b, prpf8, mcamb, ajuba, grna, ifi30a, unc119a1, arf1, dusp6, rbp3, lyn, fzd7a, gspt1l, vsx2, vangl2, ism1,
pcna, otx2b, havcr1, rho, opn1lw1, carm1, dlc, ruvbl2, rest, krt8, ptpn6, elavl1a, ncaph

Set: retina homeostasis (GO:0001895)
